Organism: Homo sapiens
Source: Enrichr library Virus-Host PPI P-HIPSTer 2020
Set type: human proteins that interact, or are predicted to interact, with a virus or viral protein
Resource: http://phipster.org/

Genes (18):
- TERF1 (telomeric repeat binding factor 1)
- BRCA1 (BRCA1 DNA repair associated)
- TERF2 (telomeric repeat binding factor 2)
- YWHAE (tyrosine 3-monooxygenase/tryptophan 5-monooxygenase activation protein epsilon)
- STAT1 (signal transducer and activator of transcription 1)
- ARHGEF4 (Rho guanine nucleotide exchange factor 4)
- TK1 (thymidine kinase 1)
- ATM (ATM serine/threonine kinase)
- TAP2 (transporter 2, ATP binding cassette subfamily B member)
- YWHAZ (tyrosine 3-monooxygenase/tryptophan 5-monooxygenase activation protein zeta)
- YWHAQ (tyrosine 3-monooxygenase/tryptophan 5-monooxygenase activation protein theta)
- YWHAB (tyrosine 3-monooxygenase/tryptophan 5-monooxygenase activation protein beta)
- GRB2 (growth factor receptor bound protein 2)
- YWHAH (tyrosine 3-monooxygenase/tryptophan 5-monooxygenase activation protein eta)
- SRC (SRC proto-oncogene, non-receptor tyrosine kinase)
- STAT3 (signal transducer and activator of transcription 3)
- VCP (valosin containing protein)
- YWHAG (tyrosine 3-monooxygenase/tryptophan 5-monooxygenase activation protein gamma)

Gene set: Human rhinovirus A50 2C
